Organism: Homo sapiens
Source: MSigDB 2026.2.Hs, Human Phenotype Ontology

Members (5):
CACNA1S, ENG, HBB, RASA1, RYR1

Gene set: HP_HIGH_OUTPUT_CONGESTIVE_HEART_FAILURE
High-output congestive heart failure. A form of heart failure characterized by elevated cardiac output. This may be seen in patients with heart failure and hyperthyroidism, anemia, pregnancy, arteriovenous fistulae, and others. [https://orcid.org/0000-0002-0736-9199]
Exact source: HP:0001722
